Organism: Homo sapiens
Source: ChEA3, ARCHS4 co-expression library
Content: the 300 genes whose expression follows the factor's most closely across public RNA-seq samples

Co-expressed genes (300):
IKZF1, OR10R2, PTPRC, LDC1P, DOCK8, LEF1, AKNA, ITGAL, CCDC88C, WIPF1, ETS1, NBPF5P, GVINP1, TCF7, OR10R3P, CD3E, DOCK2, SASH3, LAT, PSD4, TRAF3IP3, KIAA0040, LCP1, NBPF6, SPN,
RAC2, TRGC2, MBNL1, RBL2, ARHGAP45, RASSF5, ARHGAP30, CD247, ZAP70, IL16, IL2RG, PCBP2, TMC8, FYB1, RPL23AP87, NLRC3, PRIM2, STK10, FAM78A, RASAL3, TBC1D10C, TRAC, ITGA4, EMB, FBXL3,
STK4, LCP2, PTPRCAP, PCED1B, CDC42SE1, HLA-E, P2RY8, TRBC1, SLFN5, PIK3CD, PIK3CG, ATM, CD3G, BCL2, EPB41, HCG27, SEMA4D, FAM91A1, RASGRP1, FCMR, B2M, SEPTIN1, TMC6, SUN2, HCLS1,
DOCK11, ARHGDIB, PDZK1P1, SSH2, RCSD1, BTN3A1, CORO1A, ACAP1, MAP3K1, RNF166, ERAP1, VPS11, RASGRP2, ARHGEF1, CYTH1, RTL8C, ATP7A, SELPLG, OR5BK1P, LIMD2, NKG7, GPR79P, LCK, DENND1C, SP110,
OR2C3, SMG1, SLC25A24P1, NLRC5, SLC12A6, CD53, STAT5B, CDY11P, TXNIP, SH3BP1, LNPEP, INPP5D, NUP210, DDX6, BIN2, CARD11, TRBC2, TPTEP1, DUXAP8, RREB1, AKAP13, ITK, NCKAP1L, SMCHD1, ARHGAP25,
FLI1, RASSF3, DENND2D, STRIP1, TAF1, EVL, IL2RB, TRANK1, DEF6, EVI2B, SULT1A1, SPTLC1P1, CD96, CD7, RESF1, CD8A, OR51B5, PYHIN1, CHFR, BMS1P7, ELK4, IL7R, TRIM38, MYO1G, KLF13,
CD37, KDM2A, DOCK10, GRK6, WDTC1, CARD8, SP1, CD52, KAT6A, MFNG, PFN2, YTHDF3, GIMAP6, CYTIP, CNN2P12, MIX23P3, APBB1IP, CTSW, NFATC2, S1PR5, STARD5, PRKCH, LSP1, ATXN3L, FGD3,
CCDC69, PRF1, UTRN, EP300, FAM53B, GIMAP4, PARGP1, GZMM, ATP11B, RIPOR2, RHOF, BEX3, ADCY7, IL10RA, TRGC1, FMNL1, PTPN7, FOXN3, SEPTIN6, STAT6, IRF1, CD38, PDPR, CD3D, PARVG,
NUP214, TRBV19, CD5, PDE7A, ATP2A3, PTBP3, PPP1R2, MED13L, DOK2, CDC42SE2, BMS1P3, ADGRE5, SP100, ZNF518A, SMG1P1, GPSM3, CD101, MAP4K1, DIAPH1, RHOH, CD8B, SCRN1, CD6, SH2D2A, ZNF101,
CD28, MSN, FAM117A, TAGAP, CCND3, GPRIN3, CSK, PLEKHA2, GIMAP1, KDM7A, CNOT6L, IL32, SLC7A6, RBFOX2, ARHGAP15, SKAP1, KMT2D, UCHL1, RBM38, GPR174, CD2, RPS6KA1, MLLT6, ZNF276, ERAP2,
SFI1, E2F4, GRK2, TPT1, GIMAP1-GIMAP5, SYNE3, PARP8, PPP2R1A, SNRK, LIMD1, ZNF831, ITGB2, KLF2, PIM1, CASP8, ARHGEF3, ERN1, WAS, RNF213, ICAM3, ELF4, MBNL3, SMCR8, STK17B, CYLD,
LRRFIP1, AOAH, ARHGEF6, GIMAP5, CASP8AP2, PLCB2, ELF1, IGHVII-44-2, MOB3A, TUBB2A, RHOC, MAGED1, CDC14A, SCAMP1, YWHAE, PARP4P3, TCEAL9, HP1BP3, HERC1, PIK3IP1, CLIP3, MAGED4B, S1PR4, APOL6, LRRC8C

Transcription factor: NFATC3 (nuclear factor of activated T cells 3)
